COMMD2 (Homo sapiens): relations recorded in curated interaction databases

COMMD2 interacts with AP3D1 (BioGRID) [PMID 35271311]; APP (BioGRID) [PMID 21832049]; ARGLU1 (BioGRID) [PMID 35271311]; ARHGAP17 (BioGRID) [PMID 26344197]; ASIC4 (BioGRID) [PMID 33961781]; BMI1 (BioGRID) [PMID 35271311]; C3orf18 (BioGRID) [PMID 33961781]; CCDC22 (IntAct/BioGRID) [PMID 23563313, 26344197, 26496610, 28514442, 33961781, 35271311 and 1 more]; CCDC93 (IntAct/BioGRID) [PMID 25355947, 26344197, 26496610, 28514442, 33961781, 35271311 and 1 more]; CCDC97 (BioGRID) [PMID 35271311]; CHERP (BioGRID) [PMID 35271311]; CNGA4 (BioGRID) [PMID 33961781]; CNKSR3 (BioGRID) [PMID 33961781]; COMMD1 (IntAct/BioGRID/HPRD) [PMID 15799966, 26344197, 28514442, 33961781, 35271311, 37172566]; COMMD10 (IntAct/BioGRID) [PMID 26344197, 28514442, 33961781, 35271311, 37172566]; COMMD3 (IntAct/BioGRID) [PMID 26186194, 26344197, 28514442, 30833792, 32296183, 33961781 and 2 more]; COMMD4 (IntAct/BioGRID) [PMID 26186194, 26344197, 28514442, 33961781, 35271311, 37172566]; COMMD5 (IntAct/BioGRID) [PMID 26344197, 28514442, 33961781, 35271311, 37172566]; COMMD6 (IntAct/BioGRID) [PMID 28514442, 33961781, 35271311, 37172566]; COMMD7 (IntAct/BioGRID) [PMID 28514442, 33961781, 35271311, 37172566]; COMMD8 (IntAct/BioGRID) [PMID 26344197, 28514442, 33961781, 35271311, 35831314, 37172566]; COMMD9 (IntAct/BioGRID) [PMID 28514442, 33961781, 35271311, 37172566]; CWF19L2 (BioGRID) [PMID 35271311]; DENND10 (IntAct/BioGRID) [PMID 28514442, 33961781, 35271311]; DHRS7B (BioGRID) [PMID 35271311].
COMMD2 interacts with DYNC1I2 (BioGRID) [PMID 28718761]; EFNB1 (BioGRID) [PMID 33961781]; EZR (BioGRID) [PMID 35831314]; FAT3 (IntAct/BioGRID) [PMID 28514442, 33961781]; INSYN1 (BioGRID) [PMID 33961781]; ITPR3 (BioGRID) [PMID 35271311]; KIF2B (IntAct/BioGRID) [PMID 28514442, 33961781]; LAMP3 (IntAct/BioGRID) [PMID 28514442, 33961781]; LRRC25 (BioGRID) [PMID 33961781]; LRRK2 (IntAct) [PMID 31046837]; MCMBP (BioGRID) [PMID 26344197]; MIA2 (IntAct/BioGRID) [PMID 28514442, 33961781]; MTREX (BioGRID) [PMID 35271311]; MYO1C (BioGRID) [PMID 35271311]; NFKB1 (IntAct/BioGRID) [PMID 15799966]; NFKB2 (IntAct/BioGRID) [PMID 15799966]; NINL (IntAct/BioGRID) [PMID 26638075]; NUP62 (BioGRID) [PMID 33961781]; ODAD1 (BioGRID) [PMID 33961781]; ODAD3 (IntAct/BioGRID) [PMID 26186194, 28514442, 33961781]; OFD1 (IntAct/BioGRID) [PMID 26638075]; OR13G1 (BioGRID) [PMID 33961781]; PAK3 (BioGRID) [PMID 35271311]; PCBP2 (BioGRID) [PMID 35271311]; PCM1 (IntAct/BioGRID) [PMID 26638075].
COMMD2 interacts with PLEKHA4 (BioGRID) [PMID 31091453]; POC1A (IntAct/BioGRID) [PMID 26638075]; PRKN (BioGRID) [PMID 35256949]; PSPC1 (BioGRID) [PMID 35271311]; RBM17 (BioGRID) [PMID 35271311]; RBMX2 (BioGRID) [PMID 35271311]; RELA (IntAct/BioGRID) [PMID 15799966]; RELB (IntAct/BioGRID) [PMID 15799966]; RET (BioGRID) [PMID 26638075]; RPGRIP1 (IntAct/BioGRID) [PMID 26638075]; RSRC1 (BioGRID) [PMID 35271311]; SCLT1 (IntAct/BioGRID) [PMID 26638075]; SCN2B (IntAct/BioGRID) [PMID 26186194, 28514442, 33961781]; SPACA1 (BioGRID) [PMID 26186194, 33961781]; SPRED1 (IntAct) [PMID 32814053]; SRSF6 (BioGRID) [PMID 35271311]; SSRP1 (BioGRID) [PMID 35271311]; STMN2 (BioGRID) [PMID 33961781]; SUB1 (BioGRID) [PMID 35271311]; SULF2 (BioGRID) [PMID 33961781]; SUPT16H (BioGRID) [PMID 35271311]; TIPRL (BioGRID) [PMID 26344197]; TRIM16L (IntAct/BioGRID) [PMID 28514442, 33961781]; TRIM72 (BioGRID) [PMID 33961781]; U2SURP (BioGRID) [PMID 35271311].
COMMD2 interacts with USP8 (BioGRID) [PMID 35831314]; VCP (BioGRID) [PMID 29540532]; VPS26C (BioGRID) [PMID 33961781, 35271311]; VPS29 (IntAct/BioGRID) [PMID 28514442, 33961781, 35271311]; VPS35L (IntAct/BioGRID) [PMID 28514442, 33961781, 35271311, 35831314, 37172566]; WASHC2C (BioGRID) [PMID 35831314]; ZRANB1 (BioGRID) [PMID 35944360].
COMMD2 is in a complex with CCDC22 (IntAct/CORUM) [PMID 14681455, 15799966, 25355947, 28544880, 34943955]; CCDC93 (IntAct/CORUM) [PMID 14681455, 15799966, 25355947, 28544880, 34943955]; COMMD1 (IntAct/CORUM) [PMID 14681455, 15799966, 25355947, 28544880, 34943955]; COMMD10 (IntAct/CORUM) [PMID 14681455, 15799966, 25355947, 28544880, 34943955]; COMMD3 (IntAct/CORUM) [PMID 14681455, 15799966, 25355947, 28544880, 34943955]; COMMD4 (IntAct/CORUM) [PMID 14681455, 15799966, 25355947, 28544880, 34943955]; COMMD5 (IntAct/CORUM) [PMID 14681455, 15799966, 25355947, 28544880, 34943955]; COMMD6 (IntAct/CORUM) [PMID 14681455, 15799966, 25355947, 28544880, 34943955]; COMMD7 (IntAct/CORUM) [PMID 14681455, 15799966, 25355947, 28544880, 34943955]; COMMD8 (IntAct/CORUM) [PMID 14681455, 15799966, 25355947, 28544880, 34943955]; COMMD9 (IntAct/CORUM) [PMID 14681455, 15799966, 25355947, 28544880, 34943955]; DENND10 (IntAct) [PMID 14681455, 15799966, 28544880, 34943955]; VPS26C (IntAct) [PMID 14681455, 15799966, 28544880, 34943955]; VPS29 (IntAct) [PMID 14681455, 15799966, 28544880, 34943955]; VPS35L (IntAct/CORUM) [PMID 14681455, 15799966, 25355947, 28544880, 34943955]; WASHC1 (CORUM) [PMID 25355947]; WASHC2C (CORUM) [PMID 25355947].